Organism: Mus musculus
Source: Gene Ontology annotations
Aspect: molecular function
Evidence codes: IBA biological aspect of ancestor; IDA direct assay; IEA electronic annotation; IMP mutant phenotype; ISO sequence orthology; ISS sequence or structural similarity; TAS traceable author statement

Genes annotated directly (12):
- Aqp8 (aquaporin 8): enables, TAS PMID:11066060; IMP PMID:15647389; IDA PMID:15948717; IMP PMID:16624991; 4 more
- Aqp12 (aquaporin 12): enables, IBA
- Aqp4 (aquaporin 4): enables, IDA PMID:18286643; IDA PMID:8660998; IBA; ISO; 1 more
- Aqp3 (aquaporin 3): enables, TAS PMID:11066060; ISS; IBA; ISO; 1 more
- Mip (major intrinsic protein of lens fiber): enables, IMP PMID:11773604; ISS; IBA; ISO; 1 more
- Aqp11 (aquaporin 11): enables, IDA PMID:17178102; IDA PMID:21118806; IDA PMID:21251984; IBA; 2 more
- Aqp5 (aquaporin 5): enables, TAS PMID:11066060; ISS; IBA; ISO; 1 more
- Aqp2 (aquaporin 2): enables, IDA PMID:10191086; IBA; IEA; ISO
- Aqp1 (aquaporin 1): enables, TAS PMID:11066060; ISS; IBA; ISO; 1 more
- Aqp6 (aquaporin 6): enables, TAS PMID:11066060; ISS; ISO
- Aqp7 (aquaporin 7): enables, TAS PMID:11066060; ISS; IBA; ISO
- Aqp9 (aquaporin 9): enables, TAS PMID:11076855; ISS; IBA; ISO; 1 more

Shown not to apply (1):
- Pdpn (podoplanin): enables, IDA PMID:9651190

GO term: water channel activity
Enables the energy-independent facilitated diffusion of water through a transmembrane aqueous pore or channel.
Identifier: GO:0015250
Parent terms: is a water transmembrane transporter activity; is a channel activity
